Organism: Homo sapiens
Source: DisGeNET, all sources
Class: Disease or Syndrome

Score below 0.1, mostly text-mined (8):
IL6 IL1B MT-CO2 PTGS2 CXCL12 TNF VEGFA MTCO2P12

Disease: Subacromial bursitis
UMLS: C0546953
